# PMC8102188-41375 2021 1231 MOESM4 ESM.xlsx-t Som AA healthy-Unnamed 7 TEAD1

Organism: Homo sapiens
Source: Enrichr library Rummagene transcription factors
Set type: gene sets mined from supplementary tables of open-access papers
Resource: https://rummagene.com/

Genes (560):
A2M, AAMP, ABCA13, ABCG4, ABCG5, ABL1, ABTB3, ACVRL1, ADA, ADAM10, ADCY3, ADCY5, ADCY6, ADCY8, ADCY9, ADRB2, AEBP1, AGBL2, AGER, AHI1, AKAP10, AKT2, ANPEP, ANXA6, AOC2,
AP3B1, APOA1, ARG1, ARID3A, ARID5B, ARRB1, ARRB2, ASCC3, ATF4, ATG9A, ATM, ATP7B, ATRX, AXL, BCAR1, BCL11B, BCL2L1, BCORL1, BEND5, BID, BIRC3, BRAF, BSG, C1QTNF2, C1S,
C4BPA, CAB39, CACNA1A, CACNA1D, CACNA1E, CACNA1H, CACNA2D1, CACNA2D2, CACNB2, CACNG4, CAMK2B, CAMKK2, CARD11, CARD9, CASKIN1, CASP3, CAV1, CBL, CBLB, CCNT1, CD2, CD2AP, CD33, CD34, CD36,
CD38, CD8B, CD8B2, CD93, CDAN1, CDC25B, CDH23, CEACAM1, CEACAM21, CEACAM5, CEACAM6, CEACAM7, CHD2, CHGA, CIITA, CKLF, CLEC16A, CLEC4A, CLIP2, CLPB, CMTM1, CMTM2, CMTM6, CNKSR2, CNTLN,
COL6A1, COLEC12, CR2, CREBBP, CSF1R, CSF2, CSF2RB, CSF3R, CSK, CSMD1, CSN2, CTPS1, CTSD, CTSF, CUX1, CX3CL1, CX3CR1, CYBA, CYP24A1, CYSLTR1, DAGLB, DDI1, DDR1, DDX1, DHX36,
DICER1, DIDO1, DMBT1, DNMT3A, DOCK4, DOCK8, DOK3, DUSP5, DYNC2I2, E2F1, EBF1, ECSIT, EED, ENC1, ENG, EOMES, EP300, EPS15L1, EPX, ERCC6L2, ETNK1, F12, F13B, F2RL3, F7,
FADS1, FADS3, FANCC, FANCL, FANCM, FBXW5, FBXW7, FGF11, FGF12, FGF13, FGF18, FGF2, FGFR2, FLI1, FLNA, FLNB, FLT4, FOXN1, FOXO6, FPR2, FPR3, FREM1, FXR1, GALC, GATA3,
GBP1, GBP2, GBP3, GBP4, GBP7, GNA12, GNAL, GP5, GPR153, GRHL2, GRK5, GSK3B, H1-3, H1-4, H3C13, H3C14, H3C15, H3C2, HCK, HDAC10, HDAC11, HGSNAT, HIF3A, HJV, HMOX1,
HOXA11, HSF1, HSP90B1, HSP90B2P, HSPB1, HYAL1, ICAM4, IDO1, IFIT3, IFITM2, IFITM3, IFITM5, IFNG, IFNGR1, IFT54, IGF1R, IGF2R, IGLL1, IGLL5, IKBKE, IKZF2, IKZF3, IL11RA, IL12RB2, IL17RA,
IL17RC, IL17RD, IL17RE, IL1R2, IL1RAP, IL2, IL3RA, INO80, IQGAP1, IRF2BP1, IRS1, ITCH, ITGA2, ITGA3, ITGA4, ITGA5, ITGAD, ITGAM, ITGAX, ITGB2, ITGB4, JAK1, JAK3, JARID2, JUND,
KAT2B, KAZALD1, KDM6A, KEL, KIR2DL1, KIR2DL2, KIR2DL3, KIR2DL4, KIR2DL5A, KIR2DL5B, KIR2DP1, KIR2DS1, KIR2DS2, KIR2DS3, KIR2DS4, KIR2DS5, KIR3DL1, KIR3DL2, KIR3DL3, KIR3DP1, KIR3DS1, KMT2D, KRAS, KREMEN2, KRT14,
L1CAM, LCK, LCP2, LGR4, LIG1, LILRA1, LILRA2, LILRA3, LILRA4, LILRA6, LILRB1, LILRB2, LILRB5, LRP1, LRRK2, LYST, MAD1L1, MALT1, MAP3K12, MAP3K4, MAP3K5, MAP4K3, MAP4K4, MAPK1, MAPK7,
MAPK8IP2, MAPK8IP3, MAPK9, MAPKAPK2, MASP2, MBTPS2, MCM10, MECOM, MED1, MELTF, MFN2, MMEL1, MMP25, MMP3, MMP9, MPO, MRAS, MRGPRX2, MRGPRX3, MS4A1, MTA1, MTOR, MYH11, MYLK, MYO18A,
NBEA, NBEAL2, NCAM1, NCOR2, NDUFS3, NECTIN1, NF1, NFATC2, NFATC3, NFATC4, NFIL3, NFRKB, NKX2-5, NLK, NLRP1, NLRP12, NLRP14, NLRP2, NLRP5, NLRP6, NLRP7, NLRP9, NOL3, NOTCH1, NOX4,
NR4A3, NR5A2, NRAS, NRIP1, NTF3, NTF4, NTN1, NTRK1, NUMBL, NUP214, NXN, OR1D2, OR1D4, OR1D5, PARD3, PDE3B, PDGFRA, PDS5B, PELI1, PFKL, PGLYRP2, PHGDH, PIK3R2, PITPNM2, PKLR,
PLA2G4A, PLA2G4E, PLA2G4F, PLA2R1, PLCB2, PLCB3, PLCG1, PLCL2, PLEC, PLK3, PLXNA4, PLXNC1, POLR1G, POLR2H, POLR3D, POU2F2, PPP3CC, PREX1, PRF1, PRKAA1, PRKACA, PRKCD, PRKDC, PRKN, PRKRA,
PROM1, PROS1, PRPF40B, PRRC2A, PSG1, PSG3, PSG4, PSG6, PSG7, PSG8, PSG9, PSMB6, PSMG1, PTGS2, PTK2, PTPN11, PTPN2, PTPRC, PTPRJ, PTPRR, PTPRU, PXN, RACK1, RAPGEF2, RASA2,
RASGRF1, RB1, RBBP7, RBCK1, RBPJ, REL, RELB, RFTN1, RFXAP, RIT1, RMI2, RNF168, ROCK2, ROR1, RPS6KA4, RRAGD, RUBCN, RUNX1, RUNX3, RUSC1, S100A8, S1PR3, SAA1, SAA2, SARM1,
SCARF1, SCN5A, SDK2, SEMA3A, SEMA7A, SERPINB8, SETBP1, SF3B1, SH2B3, SHANK1, SIGLEC1, SIGLEC14, SIGLEC24P, SIGLEC5, SIGLEC6, SIGLECL1, SIRPB1, SIRPG, SIRT1, SLC11A1, SLC19A2, SLX4, SMAD6, SMAD7, SMARCA2,
SMC1A, SMPD1, SOCS1, SOS1, SP140, SP140L, SPINK5, SPN, SPRED2, SPTA1, SREBF1, STAG2, STAT1, STAT2, STAT3, STAT5A, STAT5B, SUZ12, SWAP70, TANK, TAOK2, TBK1, TECPR1, TENM3, TERT,
TET2, TFPI, TGFBI, TGFBR2, THBS1, THPO, TIAM1, TICAM1, TIRAP, TLR2, TLR3, TNF, TNFAIP3, TNFRSF11A, TNFRSF17, TNFRSF25, TNFRSF4, TP63, TRADD, TRAF1, TRAF7, TRAFD1, TRIM37, TRIM42, TRIM55,
TRIM67, TRIM7, TRIM71, TRIM8, TRIM9, TRPM2, TSC2, TSLP, TXNDC11, TYRO3, U2AF2, UBR5, ULK1, ULK2, UMODL1, USP4, UTY, VAV2, VAV3, VCAM1, VCAN, VDR, VHL, VSIG1, VWF,
WASF3, WNT9B, WT1, XPO1, XRCC5, YJEFN3, YWHAE, YY1, ZBTB24, ZMIZ1

Study: PMC8102188
